Organism: Homo sapiens
Source: DSigDB
Evidence: Therapeutic Target Database

Inhibitor (5):
GABRA2, GABRA3, GABRA5, GABRB2, GABRG2

Compound: CHEMBL31541
